GO term: regulation of cell cycle phase transition
Species: Drosophila melanogaster
Database: Gene Ontology annotations
Description: Any process that modulates the frequency, rate or extent of cell cycle phase transition.
Identifier: GO:1901987
Synonyms: cell cycle control; regulation of cell cycle transition
Parent terms: is a regulation of cell cycle process
Regulates: regulates cell cycle phase transition
Child terms with annotated genes: regulation of cell cycle checkpoint (6); negative regulation of cell cycle phase transition (74); positive regulation of cell cycle phase transition (28); regulation of mitotic cell cycle phase transition (99); regulation of meiotic cell cycle phase transition (5); regulation of metaphase/anaphase transition of cell cycle (27); regulation of cell cycle G2/M phase transition (37); regulation of cell cycle G1/S phase transition (27)
Aspect: biological process
Evidence codes: IBA biological aspect of ancestor; IMP mutant phenotype

Genes annotated directly (3):
- chif (chiffon): involved in, IBA
- Cdk5 (Cyclin-dependent kinase 5): involved in, IBA
- Lpin (Lipin): involved in, IMP PMID:31277421

Further genes annotated to more specific terms (121):
14-3-3epsilon Abi ago APC4 APC7 armi Aven B52 Brca2 brm bru1 Bub1 Bub3 BubR1 Cdc14 Cdc16 Cdc23 Cdc2rk Cdc7 Cdk1 CG10177 CG10336 CG11839 CG13599 CG15237
CG15602 CG3793 CG43295 CG5181 CG8142 CG9578 CHES-1-like Chro ci Claspin CycA CycD CycE CycG dap Dhc64C Dsor1 dup E2f2 Egfr ex Fancd2 fzr Gcn2 gpp
grp Hus1-like ida Invadolysin l(2)dtl Lis-1 lmgA lok Mad Mad1 mad2 mei-41 Mfap1 Mgtor mir-10404-1 mir-10404-2 mir-10404-3 mir-10404-4 mir-10404-5 mir-252 Mnn1 mor Mos Mps1 mre11
mus101 mus304 mus81 Myb Myt1 N nbs nej p115 pch2 PEK Prp38 puc Rad1 Rad17 Rad9 Rae1 Rbf Rbf2 REG RfC4 Rif1 rod rux Sap30
Set8 sgg smo Sos Spindly stg Su(H) Tctp tefu tim timeout twe tws vih Wdr81 Wee1 wrd Xpd Z600 Zw10 Zwilch
